Organism: Homo sapiens
Source: Rat Genome Database disease ontology annotations
Evidence codes: IAGP association of genotype and phenotype

Genes annotated directly (1):
- IGF2R (insulin like growth factor 2 receptor): IAGP PMID:8649861

Further genes annotated to more specific terms (57):
AKR1C3 ANG ANXA1 AR AREG BCL2 BIRC5 BNIP3 BRCA1 BRCA2 CA9 CASP6 CCND1 CCND2 CDKN1A ERBB2 ERBB3 ERBB4 FLT1 FOSL1 GEN1 HIF1A HOXB13 KLK10 LDHB
LZTR1 MMP2 MMP9 MSH2 MSH6 NBN NOTCH4 PAK2 PALB2 PGR PRKCA PTGES PTGS2 PTK2 RB1 RELA SDHA SLC2A1 SOCS1 SOCS2 SOCS3 SRC ST14 STAT5A TERT
TFF1 TIMP2 TIMP4 TOP2A TP53 TYMP VEGFA

Disease: breast carcinoma in situ
An in situ carcinoma that is located in the breast.
Identifier: DOID:8791
Synonyms: carcinoma in situ of breast; non-infiltrating carcinoma of breast
Parent terms: is a breast carcinoma; is a in situ carcinoma
Child terms with annotated genes: ductal carcinoma in situ (56); lobular neoplasia (2); mammary Paget's disease (1)
